Organism: Homo sapiens
Source: Harmonizome dataset GO Biological Process Annotations 2015
Set type: biological process

Genes (96):
AACS, ADCYAP1, ARRB1, BAD, BLK, BMP6, C1QTNF1, C1QTNF12, C1QTNF3, C2CD2L, CAPN10, CARTPT, CD38, CLTRN, CREB1, CRH, DOC2B, DRD2, EDN1, EDN3, FGA, FGB, FGG, GAL, GALR1,
GCG, GCK, GHRH, GHRHR, GHRL, GIP, GIPR, GJA1, GLUD1, GLUL, GPER1, GPLD1, GPR68, HCAR2, HIF1A, ILDR1, INHA, INHBA, INHBB, INS, IRS2, ISL1, JAK2, KISS1R, LEP,
MCU, MYRIP, NKX3-1, NKX6-1, NLGN2, NMB, NMU, NR0B2, OGA, OXCT1, P2RY1, PAX6, PCK2, PDX1, PFKFB2, PFKM, PHPT1, PLA2G6, PPARD, PPP3CB, PRKCE, PSMD9, PTPN11, RAB8B, RASL10B,
RBP4, RETN, RUNX1, SERP1, SLC30A8, SNX4, SOX11, SOX4, SRI, STX4, TAC1, TACR1, TARDBP, TCF7L2, TMF1, TNFSF11, TRH, UCN, UCN3, VAMP7, VAMP8

Gene set: positive regulation of hormone secretion
Any process that activates or increases the frequency, rate or extent of the regulated release of a hormone from a cell. (Gene Ontology, GO_0046887)
Link: http://amigo.geneontology.org/amigo/term/GO:0046887
